Organism: Homo sapiens
Source: Harmonizome dataset GeneRIF Biological Term Annotations
Set type: biological term
Association: gene-biological term associations from literature-supported statements describing functions of genes
Measurement: association by literature curation

Genes (41):
ALOX15, ALOX5, ALOX5AP, APEX1, BACE1, BIRC5, BLM, BRCA1, COTL1, DNA2, EME1, EP300, ERCC1, ERCC4, EXO1, FANCA, FEN1, FOSL1, HIF1A, HMGCR, HUS1, IL1B, IMPDH2, LTC4S, MUS81,
MUTYH, PCNA, PGF, POLB, POLD1, POLH, POLL, RAD1, RAD51, RAD9A, RBBP8, RECQL4, RECQL5, RFC1, RFK, WRN

Set: flap
